# primary coenzyme Q10 deficiency 2

Organism: Saccharomyces cerevisiae S288C
Source: Alliance of Genome Resources disease annotations
Evidence codes: IEA electronic annotation

A primary coenzyme Q10 deficiency that has material basis in an autosomal recessive mutation of the PDSS1 gene on chromosome 10p12.1.

Associated genes (1):
- COQ1 (trans-hexaprenyltranstransferase): implicated via orthology, IEA based on PDSS1 (Hsa)

Identifier: DOID:0070239
Synonyms: COQ10D2; deafness-encephaloneuropathy-obesity-valvulopathy syndrome; hearing loss-encephaloneuropathy-obesity-valvulopathy syndrome; PDSS1-RELATED CONDITION
Parent terms: is a coenzyme Q10 deficiency disease
